ZDBF2
Homo sapiens, miEAA, NPInter mature

microRNAs (22):
- hsa-miR-1278
- hsa-miR-1305
- hsa-miR-155-3p
- hsa-miR-186-3p
- hsa-miR-19a-3p
- hsa-miR-216a-3p
- hsa-miR-2276-3p
- hsa-miR-26a-1-3p
- hsa-miR-26a-2-3p
- hsa-miR-3065-3p
- hsa-miR-3153
- hsa-miR-3164
- hsa-miR-320a-3p
- hsa-miR-320b
- hsa-miR-320c
- hsa-miR-320d
- hsa-miR-4293
- hsa-miR-544a
- hsa-miR-548k
- hsa-miR-548q
- hsa-miR-586
- hsa-miR-624-3p
